# NHLH1 (nescient helix-loop-helix 1)

Organism: Homo sapiens
Source: ChEA3 tissue library, upper GI
Content: genes co-expressed with the factor in samples of this tissue

Co-expressed genes (300):
NEUROG1, OR8B9P, OR5AR1, RP11-61F5.1, RP5-1097F14.1, CCDC63, AC008850.3, RP11-72M10.5, RP11-388E23.4, THAP12P5, FBXO47, TRPC7, RP11-307L3.2, RP11-59D5__B.3, POU5F1P6, RP11-472B18.1, UBE2V2P2, KRT18P50, FAM186B, DCSTAMP, RP11-219I21.1, SIGLEC5, RBP3, LHX8, RP4-682E18.1,
CDC27P3, HSPA9P1, RP11-19N8.2, NBPF13P, IL13RA2, RNF212B, TPTE, ATP6V1B1, TOPORSLP, AC019109.1, CNTNAP3P5, HSPD1P9, RP11-34P1.1, RP4-796I17.5, LIMS4, ANKRD33, TAS2R13, AMBN, TAS2R63P, RPS18P1, PRM3, CDV3P1, TRIM15, FAM178B, SMPD4P1,
GABRA2, BORCS8, SULT6B1, FOXC2, OR7A17, P4HA2, SLC35G1, SBK1, TMEM176A, ALOX15, RNF182, RP5-1022E24.6, CARD10, RGS6, NDP, KCNK6, RBMXP4, PIPSL, TBX1, FCER1A, ALKAL1, AKR1C4, MYH15, HLA-F, EPCIP,
HLA-V, GGTLC2, FBXL2, ZNF585B, LPL, KCNJ5, GPX6, CTC-398G3.2, RPL7AP11, FLRT2, SLC17A4, NR2E1, H2AC10P, ERCC6L, OR7E37P, NUPR1, OR9N1P, KANK3, AC105399.2, RP11-715J22.1, PRRT3, KCNK2, CCDC110, POU2AF1, TNFRSF13B,
RP11-459D22.1, ST13P15, SLC6A16, KRABD5, OR7E162P, GRIN2D, BTBD19, RP11-690G19.4, GLRA3, TAF5, FRG1GP, RCC2P4, OPRK1, CNGB3, CALB2, CHMP5, NIPSNAP1, ROPN1B, IRAK1BP1, SIM1, RP11-162G10.1, MT-ATP8, AC073065.3, AC013439.4, AC008155.1,
EFCAB12, GAD2, RP11-490K7.1, GBA1LP, CD300E, LEMD1, DIPK1C, HABP2, HOXD9, HTR4, RP11-30P6.1, CST12P, C10orf53, COQ10B, BPIFB5P, EIF4A1P13, RP11-616L12.4, RP13-461N9.2, RP11-618M23.1, KCNJ6, KRTAP24-1, TRIM49D1, INTS13, DLX4, SMPD4P2,
ATP6V1G2-DDX39B, RP11-350J20.9, RP11-16L9.1, ABCA11P, LST1, PPP4R4, TCEAL6, HLA-L, CYLC2, RNF125, TP73, RPL23AP93, KASH5, CTC-441N14.4, ANO3, RIMS2, PBX2, PARD3B, EMB, OR2B2, CCNA1, CLEC2B, SNX27, RP11-455G16.1, MROH7,
CYP11A1, PLEKHB1, AC023271.1, RPL18AP15, UBTFL11, ACTRT3, DTWD2, TSPY5P, TCP11L2, DIO3, RP11-651J20.1, JMJD7-PLA2G4B, RP11-793H4.1, PF4, RPL21P13, MS4A13, RAP1A, MLH3, NFATC2, ABHD17B, HTR3A, C8A, PARP11, ZNF596, ALPL,
TPTE2P6, RP11-293B20.2, LZTFL1, ZIC1, PSMG3, PLCXD3, HRG, RSPH9, POU3F4, NGEF, PAQR3, RP11-693N9.2, RP11-12A20.7, RP11-574M7.2, SPATA24, SAMD12, ZNF217, RPL9P18, TMCO5B, HCN4, C1orf162, AKR1B10P2, MTHFSD, RPL23AP24, METTL8,
STATH, PTER, RASGEF1A, DNAJC17, RNF141, PRKCB, CYP4F3, RB1CC1, LMX1B, MICAL2, KRTAP4-16, DDX4, UGT1A8, SMARCD1, HNRNPA3, PCDH11X, COG6, RP11-128B16.5, FMO6P, RP11-577H5.1, FCF1, CD180, RP11-814E24.1, RP11-87C12.2, C14orf119,
GTF2E1, DLK2, AP1S2, ELMOD1, INSL4, PPIAL4G, ERCC6, TCERG1L, TAF9BP1, PM20D2, GCHFR, RIOK2, ZNF668, PCSK7, ST13P2, IQCF1, OR8B5P, KAT14, KCNJ12, AKAP19, BHMT2, SFR1, AK3, RBMY2FP, FCMR,
MT-ND6, CTC-281F24.3, GTPBP4, DOP1A, VPS72, EEF1GP2, TIMM44, RASSF1, AGGF1P8, MCIDAS, CFAP210, OR7E59P, PLA2G7, SELE, NUDT10, OSBPL3, DDIAS, PSMC1, EBAG9, SLC66A2, NBEAP1, RP11-119H12.1, GRPEL2, HUNK, KHDRBS1
